Organism: Homo sapiens
Source: Enrichr library Rare Diseases GeneRIF Gene Lists
Set type: genes associated with a disease
Resource: https://www.ncbi.nlm.nih.gov/gene/about-generif

Genes (30):
- DHFR (dihydrofolate reductase)
- MIR196A1 (microRNA 196a-1)
- CBS (cystathionine beta-synthase)
- MTRR (5-methyltetrahydrofolate-homocysteine methyltransferase reductase)
- ABCD2 (ATP binding cassette subfamily D member 2)
- ACOX1 (acyl-CoA oxidase 1)
- ABCD1 (ATP binding cassette subfamily D member 1)
- TCF7L2 (transcription factor 7 like 2)
- SOD2 (superoxide dismutase 2)
- ADM (adrenomedullin)
- MTR (5-methyltetrahydrofolate-homocysteine methyltransferase)
- ABCD3 (ATP binding cassette subfamily D member 3)
- CTNNB1 (catenin beta 1)
- ELOVL1 (ELOVL fatty acid elongase 1)
- CHIT1 (chitinase 1)
- ACSBG2 (acyl-CoA synthetase bubblegum family member 2)
- SREBF1 (sterol regulatory element binding transcription factor 1)
- ABCD4 (ATP binding cassette subfamily D member 4)
- BCAP31 (B cell receptor associated protein 31)
- F8 (coagulation factor VIII)
- NLRP3 (NLR family pyrin domain containing 3)
- MTHFR (methylenetetrahydrofolate reductase)
- SRD5A2 (steroid 5 alpha-reductase 2)
- PRKAA1 (protein kinase AMP-activated catalytic subunit alpha 1)
- NR1H3 (nuclear receptor subfamily 1 group H member 3)
- ACSBG1 (acyl-CoA synthetase bubblegum family member 1)
- PEX19 (peroxisomal biogenesis factor 19)
- S100B (S100 calcium binding protein B)
- POMC (proopiomelanocortin)
- SLC6A8 (solute carrier family 6 member 8)

Gene set: Adrenoleukodystrophy X-linked
